Organism: Drosophila melanogaster
Source: FlyEnrichr library GO Molecular Function 2018
Set type: genes annotated to a Gene Ontology molecular function

Genes (21):
- CG10214 (uncharacterized protein)
- CG16790 (uncharacterized protein)
- CG18809 (uncharacterized protein)
- CG3165 (uncharacterized protein)
- CG3358 (uncharacterized protein)
- CG44249 (uncharacterized protein)
- CG6171 (uncharacterized protein)
- Dis3 (Dis3)
- Dis3l2 (Dis3 like 3'-5' exoribonuclease 2)
- mre11 (meiotic recombination 11)
- Nbr (Nibbler)
- PNPase (Polynucleotide phosphorylase)
- PolD1 (DNA polymerase delta subunit 1)
- PolE1 (DNA polymerase epsilon subunit 1)
- PolG1 (DNA polymerase gamma subunit 1)
- Rad1 (Radiation insensitive 1)
- rad50 (rad50)
- Rad9 (Rad9)
- Rrp1 (Recombination repair protein 1)
- Snp (Snipper)
- WRNexo (WRN exonuclease)

Gene set: 3'-5' exonuclease activity (GO:0008408)
